GeDiPNet 2023
Organism: Homo sapiens
Source: Enrichr
Each entry lists genes associated with a disease.

## Chondrosarcoma
Genes: EXT2, NR4A3, COL2A1, IDH1, TAF15, IDH2, PTH1R, EXT1

## Alveolar Rhabdomyosarcoma
Genes: WWTR1, TP73, KEAP1, DICER1, PAX7, PAX3, FOXO1

## Laryngeal Carcinoma
Genes: MLH1, NTHL1, MSH6, RSPO1, BRCA2, MSH2

## Cardioencephalomyopathy
Genes: COA5, SCO2, NCAPH2, SCO1, COX15, CUTC, COA6

## Bulimia
Genes: NKAIN3, CUBN, ARHGAP8, CHODL, PRR5-ARHGAP8, MMADHC-DT, SLC25A26

## Leber Plus Disease
Genes: NDUFAF5, MT-ND1, MT-ND4, MT-ND3, MT-ND6

## Left Atrial Isomerism
Genes: LEFTY2, GDF1, CRIPTO, ACVR2B, CFC1, MMP21

## Leigh Syndrome With Cardiomyopathy
Genes: SURF1, NDUFB8, SCO2, NDUFAF3, NDUFS2

## Leiomyoma
Genes: SMAD3, COL4A5, WNT5B, INHBA, COL4A6, TSC2, ESR1, SFRP1

## Leiomyosarcoma
Genes: CSF3, COL4A5, CHEK2, COL4A6, DMD, HMGA1, USP18, PTGS2

## Hypoplastic Amelogenesis Imperfecta
Genes: ITGB6, ENAM, LAMB3, AMBN, ACP4, RELT

## Lennox-Gastaut Syndrome
Genes: GABRB3, MAPK10, CUX2, SCN1A, DNM1, CHD2

## Lens Coloboma
Genes: SALL2, FZD5, ABCB6, PAX6, FGF3

## Lens Subluxation
Genes: CBS, CHRDL1, LOXL1, FBN1, TFAP2A

## Cholestasis Of Pregnancy
Genes: ABCG8, ABCB4, ABCC2, ABCB11, ATP8B1, NR1H4, TNF, VCAM1

## Ballismus
Genes: PPP1R1B, OPRM1, HTR2A, DRD2, CP, PDYN

## Fetal Ascites
Genes: NPC2, RIT1, CYP11A1, HSD17B4, NPC1

## Alveolar Proteinosis
Genes: SFTPB, MARS1, SFTPC, ABCA3, SLC7A7, NPC2, CSF2RA, CSF2RB

## Lipid Metabolism, Inborn Errors
Genes: PRKAG3, SERAC1, CYP7B1, LIPC, ABCG5, DECR1

## Liposarcoma
Genes: CDK6, YEATS4, FASN, CDK4, NF1, FRS2

## Congenital Hydrocephalus
Genes: CCDC88C, THAS, CCND2, SIN3A, WDR81, HYDIN, CRPPA, IFT122

## LONG QT SYNDROME DIGENIC
Genes: KCNE2, CAV3, KCNQ1, SCN5A, KCNH2

## Congenital Dyserythropoietic Anemia
Genes: CDAN1, SEC23B, KLF1, CDIN1, KIF23, LPIN2

## Cerebral Cortical Hemiatrophy
Genes: ACTB, MBTPS2, TCTN3, EHMT1, MYO5A, ACTG1

## Lumbar Disc Disease
Genes: ASPN, CILP, COL11A1, COL9A3, THBS2

## Lumbosacral Spina Bifida Aperta
Genes: VANGL2, VANGL1, MTHFD1, MTHFR, FUZ, TBXT

## Lumbosacral Spina Bifida Cystica
Genes: VANGL2, VANGL1, MTHFD1, MTHFR, FUZ, TBXT

## Lymphadenitis
Genes: ZAP70, NCF2, CXCR4, CYBB, CYBA, NCF1, RAG1, RAG2

## Ischemic Encephalopathy
Genes: IRAK1, IRAK4, NOS2, HIF1A, VEGFA

## Homozygous Hypercholesterolemia
Genes: ABCG8, PCSK9, LDLRAP1, ABCG5, LDLR, APOB

## Lymphoblastic Leukemia With Lymphomatous Features
Genes: FGFR1, ABL1, JAK1, CRLF2, IL7R, JAK2

## Congenital Heart Disease
Genes: STX18-AS1, SMAD2, BBS1, MYOCD, POC1B, ZDHHC24, ABL1, GATA4

## Iron Metabolism Disorders
Genes: TF, TFRC, HMOX1, MON1A, CP, FTL

## Lymphoproliferative Syndrome, X-Linked
Genes: IL17A, STAG2, XIAP, SH2D1A, IFNG

## Congenital Hypoplastic Anemia
Genes: CAD, RPS19, LPIN2, UMPS, RMRP

## CSF Pleocytosis
Genes: IL1B, NRAS, CSF3R, APC, FLT3, PRF1, KRAS

## Warburg Micro Syndrome
Genes: ZRANB3, TBC1D20, RAB18, RAB3GAP2, RAB3GAP1

## Cardioembolic Stroke
Genes: ZFHX3, CAV2, NEURL1, HK1, RGS7, F11-AS1

## Congenital Ichthyosis
Genes: TGM1, CASP14, ABCA12, ALOX12B, SDR9C7, PNPLA1, ALOXE3

## Congenital Musculoskeletal Anomalies
Genes: SKI, FOXC2, TGFB2, RARG, TMCO1, ABL1

